Estrone
Homo sapiens, Enrichr library Metabolomics Workbench Metabolites 2022

Set type: enzymes and proteins linked to a metabolite
Resource: https://www.metabolomicsworkbench.org/

Genes (26):
UGT2B28 CYP1A1 UGT2B17 UGT2A2 UGT2B4 UGT1A5 SULT1E1 HSD17B1 UGT1A4 UGT1A8 CYP3A5 UGT2B15 HSD17B7 CYP3A4 UGT1A6 UGT1A10 UGT2B11 HSD17B6 UGT1A1 UGT1A7 HSD17B12 UGT1A3 UGT2B10 UGT2A1 UGT1A9
UGT2B7
